Organism: Mus musculus
Source: Gene Ontology annotations
Aspect: molecular function
Evidence codes: IBA biological aspect of ancestor; IEA electronic annotation; ISO sequence orthology

Genes annotated directly (4):
- Ftsj3 (FtsJ RNA 2'-O-methyltransferase 3): enables, IEA
- Nsun4 (NOL1/NOP2/Sun domain family, member 4): enables, ISO
- Fbl (fibrillarin): enables, IBA
- Fbll1 (fibrillarin-like 1): enables, IBA

Further genes annotated to more specific terms (19):
Trmt2b, Mettl5, Mettl15, Mrm3, Nsun5, Rrp8, Tfb2m, Spout1, Mrm2, Bud23, Nsun6, Fdxacb1, Tfb1m, Nsun2, Mrm1, Zcchc4, Nop2, Dimt1, Emg1

GO term: rRNA methyltransferase activity
Catalysis of the transfer of a methyl group from S-adenosyl-L-methionine to a nucleoside residue in an rRNA molecule. The methyl group can be transfered to the nucleobase or to the ribose group of the nucleoside.
Identifier: GO:0008649
Parent terms: is a RNA methyltransferase activity; is a S-adenosylmethionine-dependent methyltransferase activity; is a catalytic activity, acting on a rRNA
Child terms with annotated genes: rRNA (adenine) methyltransferase activity (6); rRNA (cytosine) methyltransferase activity (6); rRNA (guanine) methyltransferase activity (4); rRNA (uridine) methyltransferase activity (5); rRNA (pseudouridine) methyltransferase activity (1)
